Artibeus intermedius: curated Gene Ontology annotations
Source: UniProt-GOA
Evidence codes: ISS sequence or structural similarity

mitochondrial inner membrane (cellular component, GO:0005743)
- MT-CYB (Cytochrome b): located in, ISS
